Organism: Mus musculus
Source: miEAA, miRWalk Pathways mature

microRNAs (50):
- mmu-miR-34b-5p
- mmu-miR-181a-5p
- mmu-miR-200b-3p
- mmu-miR-26a-5p
- mmu-miR-133a-3p
- mmu-miR-92a-3p
- mmu-miR-7b-5p
- mmu-miR-15a-5p
- mmu-miR-9-5p
- mmu-miR-128-3p
- mmu-miR-146a-5p
- mmu-miR-21a-5p
- mmu-miR-145a-5p
- mmu-miR-206-3p
- mmu-miR-362-5p
- mmu-miR-425-5p
- mmu-miR-101a-3p
- mmu-miR-106b-5p
- mmu-miR-19b-3p
- mmu-miR-340-5p
- mmu-miR-137-3p
- mmu-miR-30a-5p
- mmu-miR-103-3p
- mmu-miR-30e-5p
- mmu-miR-29c-3p
- mmu-miR-20a-5p
- mmu-miR-324-3p
- mmu-miR-141-3p
- mmu-miR-1a-3p
- mmu-miR-541-5p
- mmu-miR-93-5p
- mmu-miR-200c-3p
- mmu-miR-22-3p
- mmu-mir-137
- mmu-miR-124-3p
- mmu-miR-223-3p
- mmu-miR-136-5p
- mmu-miR-143-3p
- mmu-miR-190a-5p
- mmu-miR-106a-5p
- mmu-miR-17-5p
- mmu-miR-301b-3p
- mmu-miR-451a
- mmu-miR-297a-5p
- mmu-miR-758-3p
- mmu-let-7b-5p
- mmu-miR-466h-5p
- mmu-miR-149-5p
- mmu-miR-24-3p
- mmu-miR-709

microRNA set: P00018 EGF receptor signaling pathway
